# Zoledronic acid

Organism: Homo sapiens
Source: DSigDB
Evidence: approved drug, PubChem bioassay activity

Targets (6):
- AASDHPPT (aminoadipate-semialdehyde dehydrogenase-phosphopantetheinyl transferase)
- FDPS (farnesyl diphosphate synthase): IC50 0.003 uM; IC50 0.0041 uM; IC50 0.1 uM; IC50 0.13 uM
- GGPS1 (geranylgeranyl diphosphate synthase 1): Ki 2.7 uM
- MMP14 (matrix metallopeptidase 14): IC50 12.6 uM
- MMP2 (matrix metallopeptidase 2): IC50 7.0 uM
- MMP8 (matrix metallopeptidase 8): IC50 17.6 uM
